microRNA set: adenosine receptor binding (GO:0031685)
Species: Mus musculus
Database: miEAA, GO Annotations indirect mature

microRNAs (1):
- mmu-miR-34b-5p
